Gene set: PMC6151027-12864 2018 5080 MOESM7 ESM.xlsx-Cholesterol Biosynth 15 AR-DEGs-Symbol AR
Species: Homo sapiens
Database: Enrichr library Rummagene transcription factors
Study: PMC6151027
Set type: gene sets mined from supplementary tables of open-access papers
Resource: https://rummagene.com/

Genes (14):
NSDHL, LSS, HSD17B7, MSMO1, HMGCR, DHCR7, HADHB, FDPS, MVD, DHCR24, SQLE, HADHA, ACAT2, FDFT1
